GO term: purine nucleotide metabolic process
Species: Canis lupus familiaris
Database: Gene Ontology annotations
Description: The chemical reactions and pathways involving a purine nucleotide, a compound consisting of nucleoside (a purine base linked to a deoxyribose or ribose sugar) esterified with a phosphate group at either the 3' or 5'-hydroxyl group of the sugar.
Identifier: GO:0006163
Synonyms: purine nucleotide metabolism
Parent terms: is a nucleotide metabolic process; is a purine-containing compound metabolic process
Child terms with annotated genes: purine nucleotide biosynthetic process (167); purine nucleotide catabolic process (107); NADP+ metabolic process (22); purine ribonucleotide metabolic process (265); purine deoxyribonucleotide metabolic process (15); NAD+ metabolic process (34); cyclic purine nucleotide metabolic process (35)
Aspect: biological process
Further genes annotated only to more specific terms: 324
Evidence codes: IEA electronic annotation

Genes annotated directly: involved in, IEA (6):
GCK, GUK1, GMPR2, NMNAT1, GMPR, FHIT
